Organism: Homo sapiens
Source: Enrichr library Rare Diseases GeneRIF ARCHS4 Predictions
Set type: genes associated with a disease
Resource: https://www.ncbi.nlm.nih.gov/gene/about-generif

Genes (200):
ABCC1, ABCD1, AC013461.1, ACADVL, ACO2, ACTA1, ACTN2, ADSS1, AKT1S1, ALPK3, AMPD1, ANAPC2, ANKRD23, APOBEC2, ARHGAP31, ASB10, ASB2, ATP2A1, BAG6, BCL3, C10orf71, CA3, CACNA1S, CARM1, CCDC71,
CD40, CDC37, CH17-472G23.4, CHMP4B, CKM, CKMT2, CLCN7, CLIC5, CLUH, CMTR1, CMYA5, COQ8A, CORO6, COX6A2, CSRP3, DCAF6, DHRS7C, DLST, DNM2, DOT1L, DUSP13B, DVL1, EHBP1L1, EHD1, EIF4G1,
ENO3, ESRRA, FASTK, FBP2, FBXO40, FHL3, FHOD1, FITM1, FLII, FYCO1, GAK, GPD1L, GRAMD1A, GYS1, HHATL, HJV, HRC, HSPB7, ICAM1, INPPL1, INTS1, JPH2, KCNQ1, KIF1C, KLHL31,
KLHL38, KLHL41, LDB3, LMOD2, LONP1, LRRC14B, LRRC39, MAN2B1, MAPKAPK2, MB, MFN2, MGAT1, MOGS, MSC, MYADML2, MYBPC1, MYBPC2, MYF6, MYH2, MYH7, MYL1, MYL3, MYLK2, MYO18A, MYOM1,
MYOM2, MYOM3, MYOT, MYOZ1, MYOZ2, MYPN, NDUFV1, NFE2L1, NFKB1, NFKB2, NOP9, NRAP, NT5C1A, NUCB1, OBSCN, OGDH, OGFR, P4HB, PACSIN3, PDE4DIP, PDLIM3, PEBP4, PERM1, PGAM2, PGM1,
PIM3, PLEKHM2, PLPP7, PPDPFL, PPP1R3A, PPP1R3C, PRKACA, PROB1, PTP4A3, PTPN1, PYGM, RAD23A, RAPGEF1, RP11-766F14.2, RPL3L, RPL7P3, RYR1, S100A1, SCN4A, SDF4, SGCA, SGCG, SHISA4, SLAMF7, SLC41A1,
SLC43A3, SLN, SMCO1, SMG5, SMPX, SMTNL1, SMTNL2, SMYD1, SNTA1, SPHK1, SRC, SRL, STAC3, STYXL2, SVIL, SYNPO, SYNPO2L, SYPL2, SZRD1, TAOK2, TCAP, TICAM1, TMEM38A, TMOD4, TNIP1,
TNNC1, TNNC2, TNNI2, TNNT1, TNNT3, TOM1, TPCN1, TRAF1, TRDN, TRIM54, TRIP10, TTN, TXLNB, UCP3, UNC45B, UPF1, USP13, USP19, WI2-1896O14.1, XIRP1, XIRP2, YBX3, ZC3H12A, ZDHHC5, ZNF865

Gene list: Achalasia
